PMC5278183 F1
Homo sapiens, Enrichr library PFOCR Pathways 2023

Study: PMC5278183
Set type: genes read from a pathway figure of a published paper
Resource: https://pfocr.wikipathways.org/

Genes (10):
AURKA, CEP97, CIMAP3, HDAC6, KIF24, KIF2A, MARK4, NEK2, PLK1, TTBK2
